Organism: Homo sapiens
Source: Harmonizome dataset CTD Gene-Chemical Interactions
Set type: chemical
Association: gene-chemical associations by manual literature curation
Measurement: association by literature curation

Genes (35):
- ESR1 (estrogen receptor 1)
- SLC6A4 (solute carrier family 6 member 4)
- MAPK1 (mitogen-activated protein kinase 1)
- POR (cytochrome p450 oxidoreductase)
- ABCC5 (ATP binding cassette subfamily C member 5)
- RAF1 (Raf-1 proto-oncogene, serine/threonine kinase)
- DRD2 (dopamine receptor D2)
- NOS1 (nitric oxide synthase 1)
- TSHB (thyroid stimulating hormone subunit beta)
- EGFR (epidermal growth factor receptor)
- CNGA1 (cyclic nucleotide gated channel subunit alpha 1)
- OCLN (occludin)
- MAP2K1 (mitogen-activated protein kinase kinase 1)
- SLC6A3 (solute carrier family 6 member 3)
- LHB (luteinizing hormone subunit beta)
- ABCC4 (ATP binding cassette subfamily C member 4 (PEL blood group))
- CYP19A1 (cytochrome P450 family 19 subfamily A member 1)
- FOS (Fos proto-oncogene, AP-1 transcription factor subunit)
- ATP1A1 (ATPase Na+/K+ transporting subunit alpha 1)
- HTR2A (5-hydroxytryptamine receptor 2A)
- GRIN2B (glutamate ionotropic receptor NMDA type subunit 2B)
- CYP17A1 (cytochrome P450 family 17 subfamily A member 1)
- MAPK3 (mitogen-activated protein kinase 3)
- PRL (prolactin)
- GNRH1 (gonadotropin releasing hormone 1)
- CYP1B1 (cytochrome P450 family 1 subfamily B member 1)
- ABCC1 (ATP binding cassette subfamily C member 1 (ABCC1 blood group))
- MAP2K2 (mitogen-activated protein kinase kinase 2)
- ARNT2 (aryl hydrocarbon receptor nuclear translocator 2)
- F11R (F11 receptor)
- KISS1 (KiSS-1 metastasis suppressor)
- EPHX1 (epoxide hydrolase 1)
- GRIN1 (glutamate ionotropic receptor NMDA type subunit 1)
- ABCG2 (ATP binding cassette subfamily G member 2 (JR blood group))
- PGR (progesterone receptor)

Set: estradiol 3-benzoate
Link: http://ctdbase.org/detail.go?type=chem&acc=C074283
